# Unicystic ameloblastoma

Organism: Homo sapiens
Source: DisGeNET, all sources
Class: Neoplastic Process

Score below 0.1, mostly text-mined (9):
- BMP4 (bone morphogenetic protein 4)
- BRAF (B-Raf proto-oncogene, serine/threonine kinase)
- GPC3 (glypican 3)
- IL1A (interleukin 1 alpha)
- PTCH1 (patched 1)
- SMO (smoothened, frizzled class receptor)
- TP53 (tumor protein p53)
- PDPN (podoplanin)
- MIR489 (microRNA 489)

UMLS: C0457521
